Organism: Caenorhabditis elegans
Source: WormEnrichr library GO Biological Process 2018
Set type: genes annotated to a Gene Ontology biological process

Genes (25):
- acl-11 (Phospholipid/glycerol acyltransferase domain-containing protein)
- acl-12 (Putative 1-acyl-sn-glycerol-3-phosphate acyltransferase acl-12)
- acl-13 (Acyltransferase C-terminal domain-containing protein;Phospholipid/glycerol acyltransferase domain-containing protein)
- acl-14 (Phospholipid/glycerol acyltransferase domain-containing protein)
- acl-6 (Phospholipid/glycerol acyltransferase domain-containing protein;putative glycerol-3-phosphate acyltransferase, mitochondrial)
- acl-7 (Phospholipid/glycerol acyltransferase domain-containing protein)
- acl-8 (Phospholipid/glycerol acyltransferase domain-containing protein)
- acl-9 (Phospholipid/glycerol acyltransferase domain-containing protein)
- bus-18 (Lysophosphatidylinositol acyltransferase 10)
- F09C8.1 (Triacylglycerol lipase)
- F13H8.11 (Lipase_GDSL domain-containing protein)
- F36A2.9 (Lipase_GDSL domain-containing protein;SGNH_hydro domain-containing protein)
- fitm-2 (Acyl-coenzyme A diphosphatase FITM2)
- plpp-1.1 (Phosphatidic acid phosphatase type 2/haloperoxidase domain-containing protein)
- plpp-1.2 (Phosphatidic acid phosphatase type 2/haloperoxidase domain-containing protein;Phospholipid phosphatase homolog 1.2 homolog)
- plpp-1.3 (Phosphatidic acid phosphatase type 2/haloperoxidase domain-containing protein)
- plpr-1 (Phosphatidic acid phosphatase type 2/haloperoxidase domain-containing protein)
- R07B7.8 (Lipase_GDSL domain-containing protein)
- R07B7.9 (Lipase_GDSL domain-containing protein)
- T19D7.7 (Lipase_GDSL domain-containing protein)
- T27F6.6 (Putative neutral sphingomyelinase)
- W02B12.1 (Lipase_GDSL domain-containing protein)
- Y40B10A.9 (Lipase_GDSL domain-containing protein;Phospholipase B1, membrane-associated)
- Y65B4BR.1 (Lipase_GDSL domain-containing protein)
- Y73B6BL.37 (Lipase_GDSL domain-containing protein)

Set: phospholipid metabolic process (GO:0006644)
